abortion, spontaneous; thrombosis
Homo sapiens, Harmonizome dataset GAD Gene-Disease Associations

disease cluster belonging to disease group reproduction (Genetic Association Database)

Set type: disease
Association: gene-disease associations curated from genetic association studies
Measurement: genetic association by data aggregation from genome-wide association and other genetic association studies

Genes (8):
- MTHFR (methylenetetrahydrofolate reductase)
- CETP (cholesteryl ester transfer protein)
- APOB (apolipoprotein B)
- CYP7A1 (cytochrome P450 family 7 subfamily A member 1)
- PON1 (paraoxonase 1)
- SERPINE1 (serpin family E member 1)
- ITGB3 (integrin subunit beta 3)
- APOE (apolipoprotein E)
